Organism: Homo sapiens
Source: Alliance of Genome Resources disease annotations
Evidence codes: IAGP association of genotype and phenotype

Associated genes (1):
- ATP8B1 (ATPase phospholipid transporting 8B1): implicated, IAGP

Disease: progressive familial intrahepatic cholestasis 1
A progressive familial intrahepatic cholestasis characterized by autosomal recessive inheritance that has material basis in mutation in the ATP8B1 gene on chromosome 18q21.
Identifier: DOID:0070226
Synonyms: Byler's disease; Byler disease; fatal intrahepatic cholestasis; FIC1 deficiency; PFIC1; progressive familial intrahepatic cholestasis
Parent terms: is a autosomal recessive disease; is a progressive familial intrahepatic cholestasis
